# atrial septum development (GO:0003283)

Organism: Mus musculus
Source: miEAA, GO Annotations indirect mature

microRNAs (52):
mmu-miR-144-3p mmu-miR-495-3p mmu-miR-344e-3p mmu-miR-340-5p mmu-miR-149-5p mmu-miR-466d-5p mmu-miR-669c-3p mmu-miR-30a-5p mmu-miR-16-5p mmu-miR-466h-5p mmu-miR-466i-5p mmu-miR-672-3p mmu-miR-410-3p mmu-miR-466m-5p mmu-miR-3473c mmu-miR-466f-3p mmu-miR-1894-5p mmu-miR-142a-5p mmu-miR-326-3p mmu-miR-369-3p mmu-miR-466l-5p mmu-miR-26a-5p mmu-miR-154-5p mmu-miR-1192 mmu-miR-503-3p
mmu-miR-34b-3p mmu-miR-15a-5p mmu-miR-140-5p mmu-miR-16-1-3p mmu-miR-467f mmu-miR-8118 mmu-miR-466n-5p mmu-miR-146a-5p mmu-miR-344d-3p mmu-miR-7212-3p mmu-miR-324-3p mmu-miR-9-5p mmu-miR-425-5p mmu-miR-224-5p mmu-miR-330-5p mmu-miR-760-5p mmu-miR-541-5p mmu-miR-223-3p mmu-miR-669m-5p mmu-miR-34b-5p mmu-miR-466q mmu-miR-374b-5p mmu-miR-466j mmu-miR-3971 mmu-miR-30c-5p
mmu-miR-466k mmu-miR-125b-2-3p
